Natural killer cell, Peripheral blood, Acute Myeloid Leukemia
Homo sapiens, CellMarker 2.0

Cell Ontology: CL:0000623
Papers: The Mechanism of Anti-PD-L1 Antibody Efficacy against PD-L1-Negative Tumors Identifies NK Cells Expressing PD-L1 as a Cytolytic Effector. Cancer discovery 2019 (PMID 31340937) | Biological and therapeutic implications of a unique subtype of NPM1 mutated AML. Nature communications 2021 (PMID 33594052)
Tissue: Peripheral blood
Condition: Acute Myeloid Leukemia

Marker genes (2):
- NCAM1 (neural cell adhesion molecule 1): reported as CD56; experiment (PMID 31340937, 33594052)
- FCGR3A (Fc gamma receptor IIIa): reported as CD16; experiment (PMID 33594052)
